Organism: Homo sapiens
Source: GenCC gene-disease validity submissions

Genes (1):
- WDR19 (WD repeat domain 19): strong (autosomal recessive, Labcorp Genetics (formerly Invitae)) PMID:22019273 PMID:26275793; definitive (autosomal recessive, G2P) PMID:19430947 PMID:22019273

Disease: asphyxiating thoracic dystrophy 5
Identifier: MONDO:0013717
